LIN28A (lin-28 RNA binding posttranscriptional regulator A)
Homo sapiens, LncTarD

Positively regulated targets (1):
- MALAT1 (metastasis associated lung adenocarcinoma transcript 1): Osteocarcinoma, RNA stability, cancer progression(+); PMID 29204769

Targets, other relation (1):
- SNHG14 (small nucleolar RNA host gene 14): Malignant glioma, tumorigenesis(+);glycolysis(+);cell proliferation(+); PMID 32527996
